# MP_ABNORMAL_CD4_POSITIVE_CD25_POSITIVE_ALPHA_BETA_REGULATORY_T_CELL_MORPHOLOGY

Organism: Mus musculus
Source: MSigDB 2026.2.Mm, Mammalian Phenotype Ontology

any structural anomaly of a CD4-positive, CD25-positive, alpha-beta T cell which regulates overall immune responses as well as the responses of other T cell subsets through direct cell-cell contact and cytokine release

Members (55):
Arhgef1 Arl4d Arpc1b Bach2 Batf C9orf72 Card11 Cd22 Cd27 Cd38 Cfap119 Cog6 Colgalt2 Cttnbp2 Dcaf15 Diaph1 Dph6 Duoxa2 Elmo1 Foxn4 Foxp3 Gm5148 Gmds Hbs1l Hcfc2
Ikbkb Ikzf1 Il2 Il27 Itk Krt1 Lair1 Ltn1 Map3k14 Mmp20 Ncf2 Nfic Nup210 Pax5 Pclaf Pepd Pik3r1 Ptpn6 Rasgrp1 Sh2b3 Siglecg Sik3 Spred1 Tap1 Tgfa
Themis Tox Xrcc5 Zap70 Zscan10

Exact source: MP:0008397
